Gene set: PMC5752532-oncotarget-08-109436-s004.xlsx-Cancer Vs Normal-up-Toll-like Receptor Signaling Pathway
Species: Homo sapiens
Database: Enrichr library Rummagene signatures
Study: PMC5752532
Set type: gene sets mined from supplementary tables of open-access papers
Resource: https://rummagene.com/

Labelled up (13):
- FADD (Fas associated via death domain)
- TLR2 (toll like receptor 2)
- TBK1 (TANK binding kinase 1)
- MAP2K1 (mitogen-activated protein kinase kinase 1)
- PIK3CD (phosphatidylinositol-4,5-bisphosphate 3-kinase catalytic subunit delta)
- CD14 (CD14 molecule)
- CXCL10 (C-X-C motif chemokine ligand 10)
- CHUK (component of inhibitor of nuclear factor kappa B kinase complex)
- LY96 (lymphocyte antigen 96)
- CXCL11 (C-X-C motif chemokine ligand 11)
- CXCL9 (C-X-C motif chemokine ligand 9)
- IRAK1 (interleukin 1 receptor associated kinase 1)
- CD40 (CD40 molecule)
